Organism: Mus musculus
Source: Gene Ontology annotations
Aspect: biological process
Evidence codes: IBA biological aspect of ancestor; IEA electronic annotation; IGI genetic interaction; IMP mutant phenotype

Genes annotated directly (33):
- Adgrv1 (adhesion G protein-coupled receptor V1): acts upstream of or within, IMP (occurs in cochlea) PMID:17295842; IMP PMID:17567809
- Alms1 (ALMS1, centrosome and basal body associated): acts upstream of or within, IMP (occurs in auditory hair cell; occurs in organ of Corti) PMID:21071598
- Cdh23 (cadherin related 23 (otocadherin)): acts upstream of or within, IMP (occurs in organ of Corti) PMID:18339676 | involved in, IEA
- Cecr2 (CECR2, histone acetyl-lysine reader): acts upstream of or within, IMP (occurs in ear hair cell; occurs in organ of Corti) PMID:21246654
- Clic5 (chloride intracellular channel 5): involved in, IMP PMID:24285636
- Cthrc1 (collagen triple helix repeat containing 1): acts upstream of or within, IGI with Cthrc1 (occurs in inner ear) PMID:18606138
- Fat4 (FAT atypical cadherin 4): acts upstream of or within, IMP (occurs in cochlea) PMID:21303848 | involved in, IEA
- Grxcr1 (glutaredoxin, cysteine rich 1): involved in, IMP PMID:20137774; IBA
- Grxcr2 (glutaredoxin, cysteine rich 2): acts upstream of or within, IMP PMID:30380417
- Hes1 (hes family bHLH transcription factor 1): acts upstream of or within, IGI with Hes5 PMID:21300049; IGI with Hey1 PMID:21300049
- Hes5 (hes family bHLH transcription factor 5): acts upstream of or within, IGI with Hes1 PMID:21300049; IGI with Hey1 PMID:21300049
- Hey1 (hairy/enhancer-of-split related with YRPW motif 1): acts upstream of or within, IGI with Hes1 PMID:21300049; IGI with Hes5 PMID:21300049
- Ift20 (intraflagellar transport 20): acts upstream of or within, IMP (occurs in cochlear inner hair cell; occurs in cochlea) PMID:25605782; IMP (occurs in cochlear outer hair cell; occurs in cochlea) PMID:25605782
- Ift27 (intraflagellar transport 27): acts upstream of or within, IMP (occurs in cochlea) PMID:25605782
- Ift88 (intraflagellar transport 88): acts upstream of or within, IGI with Vangl2 (occurs in cochlear duct) PMID:18066062; IMP (occurs in cochlear duct epithelium) PMID:18066062 | involved in, IBA
- Kif3a (kinesin family member 3A): acts upstream of or within, IMP (occurs in cochlea) PMID:18066062
- Minar2 (membrane integral NOTCH2 associated receptor 2): acts upstream of or within, IMP PMID:35727972
- Mks1 (MKS transition zone complex subunit 1): acts upstream of or within, IMP (occurs in cochlea) PMID:21045211
- Myo7a (myosin VIIA): acts upstream of or within, IMP (occurs in organ of Corti) PMID:18339676
- Otog (otogelin): acts upstream of or within, IMP PMID:31776257
- Otogl (otogelin-like): acts upstream of or within, IMP PMID:31776257
- Pcdh15 (protocadherin 15): acts upstream of or within, IMP (occurs in organ of Corti) PMID:18339676
- Scrib (scribbled planar cell polarity): acts upstream of or within, IMP (occurs in cochlear inner hair cell; occurs in cochlea) PMID:21515572
- Sdc4 (syndecan 4): acts upstream of or within, IGI with Vangl2 PMID:23760952
- Strc (stereocilin): acts upstream of or within, IMP PMID:31776257
- Trip11 (thyroid hormone receptor interactor 11): acts upstream of or within, IMP (occurs in cochlea) PMID:25605782
- Tshr (thyroid stimulating hormone receptor): acts upstream of or within, IMP PMID:10575115
- Tsku (tsukushi, small leucine rich proteoglycan): involved in, IMP PMID:32127020
- Ttc8 (tetratricopeptide repeat domain 8): acts upstream of or within, IMP (occurs in cochlear inner hair cell; occurs in cochlea) PMID:25605782; IMP (occurs in cochlear outer hair cell; occurs in cochlea) PMID:25605782; IMP (occurs in vestibular hair cell; occurs in macula of utricle) PMID:25605782
- Ush1c (USH1 protein network component harmonin): acts upstream of or within, IMP (occurs in organ of Corti) PMID:18339676 | involved in, IBA
- Ush1g (USH1 protein network component sans): acts upstream of or within, IMP (occurs in organ of Corti) PMID:18339676
- Vangl2 (VANGL planar cell polarity 2): acts upstream of or within, IGI with Ift88 (occurs in cochlea) PMID:18066062; IMP PMID:18606138; IGI with Sdc4 PMID:23760952
- Whrn (whirlin): involved in, IMP PMID:12124769; IMP PMID:17326148

Further genes annotated to more specific terms (19):
Lhfpl5, Myo3b, Myo3a, Atp2b2, Sod1, Clrn1, Rest, Pdzd7, Tprn, Pls1, Elmod3, Sec24b, Triobp, Nherf1, Tecta, Clrn2, Ripor2, Pjvk, Ankrd24

GO term: inner ear receptor cell stereocilium organization
A process that is carried out at the cellular level which results in the assembly, arrangement of constituent parts, or disassembly of a stereocilium. A stereocilium is an actin-based protrusion from the apical surface of inner ear receptor cells.
Identifier: GO:0060122
Synonyms: inner ear hair cell receptor stereocilium organization; inner ear receptor stereocilium organisation
Parent terms: is a neuron projection development; part of inner ear receptor cell development
Child terms with annotated genes: auditory receptor cell stereocilium organization (26); vestibular receptor cell stereocilium organization (1); stereocilium maintenance (4)
